Organism: Homo sapiens
Source: ChEA3, ARCHS4 co-expression library
Content: the 300 genes whose expression follows the factor's most closely across public RNA-seq samples

Co-expressed genes (300):
SMG1 DDX17 UBR4 KMT2D SRRM2 TRRAP SP1 NUFIP2 HUWE1 VPS13D MED13L RNF169 WNK1 LENG8 MACF1 ACIN1 BIRC6 PRPF8 UBR5 BLTP2 KDM2A TRIP12 NSD1 OGT TCF20
SRCAP CNOT1 PRRC2B USP34 HECTD4 WASH5P PRRC2A KDM5C PRKDC HERC1 USP24 KLF13 ZC3H11A SETD5 PCNX1 HERC2 SMCR8 CHD3 IGHD1-1 IGHD1-14 IGHD1-20 IGHD1-26 IGHD1-7 IGHD1OR15-1A IGHD1OR15-1B
IGHD2-21 IGHD4-11 IGHD4-17 IGHD4-23 IGHD4-4 IGHD4OR15-4A IGHD4OR15-4B IGHD5-12 IGHD5-18 IGHD5-24 IGHD5-5 IGHD5OR15-5A IGHD5OR15-5B IGHD6-13 IGHD6-19 IGHD6-25 IGHD6-6 IGHD7-27 IGHVIII-22-2 TRBD1 TRDD1 TRDD2 TRDD3 NMTRS-TGA3-1 TRIM60P10Y
ELOCP4 MLLT6 SPTAN1 IGHD3OR15-3A IGHD3OR15-3B ROMO1 ELOCP13 TSPY21P KRTAP5-14P HNRNPU YWHAEP2 KDM3B IGHD2OR15-2A IGHD2OR15-2B EP300 NDUFS5 MPRIP MTND3P3 RBM33 ELOCP9 TSPY16P STRN DENND11 UQCR11 ATP11B
SFPQ GTF2I HIPK1 DYNC1H1 LNPEP CDY8P NUP210 PLCG1 ANAPC11 UBL5 POLE SPEN PANK3 MDN1 ELOB NSD2 SMG1P1 CREBZF SF1 ZNF609 WDR26 GNG5 NUP153 COXFA4 BLTP1
ATP5MG MED13 NFAT5 ESYT2 SERF2 SEC16A PBX2 WDFY3 COX6A1 MTND3P20 COX7A2 SUGP2 ELK4 NDUFA13 SRP14 SMG1P3 CDK12 POLR2L TRIO NDUFA1 SUPT6H NDUFA6 PKD1P1 ARHGAP35 UQCRQ
IGKV2D-36 KMT2C GCN1 NOP9 COX5B EIF4B LRBA NDUFA2 COX6B1 ATM SYNGAP1 SNRNP200 ELOCP10 ELOCP34 DICER1 TMEM258 NOP10 ATG2B WDR82 TXNDC17 COPS9 URB1 PICALM KMT2A DDX42
UQCR10 GIGYF1 UTRN TAF1 NDUFB3 TRMT112 AHNAK DAD1 COX4I1 HINT1 MRPL51 ASXL1 INTS3 LRRC37A4P NDUFAB1 IGF2R LAMTOR5 DYRK1A ERBIN NDUFB8 AFF1 ZNF646 TIMM8B AHSA2P POM121
ZBTB37 NDUFB6 DIDO1 XPO1 CPSF7 UGGT1 NDUFA11 NDUFB11 PTAR1 HNRNPL USP9YP24 SEC61B PURB CRIPTOP1 ATXN7L3 PI4KA PDS5A RBX1 NOTCH2 ZZEF1 DDX39B BRK1P2 CUTA ASXL2 DNM2
KMT2B ALMS1 UBTF PHPT1 TAOK1 DCAF8 SLC35E2B NDUFA12 MARF1 PARK7 SNRPD2 LAMTOR2 NDUFB4 SBF1 IGHVII-67-1 NDUFA3 CREBBP KHNYN BAZ2A POLR2F SNRPG TOMM5 COX8A EPB41 ADD1
PSMA7 UBP1 CEP192 PET100 TAOK2 NEDD8 ATP5ME SMCHD1 PSMA2 NEURL4 COA3 SPTBN1 ILF3 VPS13C AFF4 SNRPC POMP HCFC1 ATP5MC1 TMEM63A PSMB1 RNF181 MTOR TIMM13 ATP5MK
COMMD6 POLR1A HNRNPUL1 FAM168B MAPK8IP3 WDR83OS ARID1A ATP5PO COX5A TMEM131 NHP2 NSUN5P1 ANAPC1 NUMA1 SMG7 SMIM26 TMEM147 ELOCP17 CLTC TRAPPC10 RNF213 POLR2I HECTD1 LDB1 PPP3R1

Transcription factor: NR2C2 (nuclear receptor subfamily 2 group C member 2)
